TYK2 (tyrosine kinase 2)
Homo sapiens, KEA3, GTEx.coexp library

Content: genes co-expressed with the kinase across GTEx samples

Co-expressed genes (299):
CXorf38, UBA7, P2RY8, LINC00528, STX10, IGFLR1, UBASH3A, FKBP15, LINC00954, SP140L, PSD4, MPEG1, TMEM156, GGA3, DENND2D, CARD11, ABCA7, ISG20, RIPK3, IRF3, CNPY3, PLCG2, RESF1, BTK, RAD9A,
CNR2, ELF4, TBC1D10C, PLCB2, SASH3, TCIRG1, MCTP2, FCMR, GPSM3, TEPSIN, DENND1C, HSH2D, RGS19, ARHGAP4, GMFG, GPR65, MXD3, MX2, IRF5, SLFN12L, LILRB2, GVINP1, MEF2B, SEMA3F-AS1, IFNAR2,
STK4, GPR132, IL10RB, RNF166, GNGT2, ITGB7, STK17B, UNC13D, ATG16L2, LINC00861, RHOH, RINL, LILRB1, PBX2, ZC3H12D, CD180, IRF9, BIN2, NCF1B, BTN3A3, GIMAP2, NLRC3, ZDHHC18, POU2F2, ARHGAP45,
MFNG, LAT2, TRAF3IP3, INPP5D, SLC15A3, CHKB, CD33, CD52, IKZF1, DOK2, SLAMF6, CLEC7A, PRKD2, BTN3A1, ITGAX, SIT1, ARHGAP9, IL12RB1, SCML4, CDC42SE1, TMC8, CD27, PIK3CD, CYBC1, MYO1G,
ANXA2R, PCED1B-AS1, TAFAZZIN, LINC00426, LIMD2, TASL, EDEM2, PNKP, TRIM25, INTS4, TCF7, NDOR1, JAK3, DEF6, SIPA1, OGFR, AKAP17A, APOBR, CD53, GRK2, NADSYN1, MAN2B1, MICB, CD37, CASP2,
RHBDF2, RIN3, CRTC2, SLC12A9, GRK6, CASP1, ALOX5, FMNL1, CASP8, ASB16-AS1, PSME1, MOB3A, GMIP, SYK, CYTH1, TLR6, SNX20, CMTM7, FES, MICAL1, VAV1, SP110, UCP2, RASAL3, CYBA,
PLEK, LSP1, PSMB8-AS1, GFI1, AOAH, PTPN6, WAS, TMC6, HLA-A, ACAP1, HLA-B, ARHGAP25, CARD8, CD84, NAPSB, LPAR2, CARD9, ARPC1B, CD1D, DOCK8, DOK3, ARHGAP30, ADAM8, WRAP73, LCP2,
DOCK2, ICAM3, RNF213, FGD3, IL27RA, CD2, IRAK4, TRIM21, CCND3, MSL3, LCK, CORO7, AKNA, CD300A, TAPBPL, CIITA, APOBEC3D, IL2RG, FERMT3, TNFRSF14, CYBB, ERICH1, PTPRCAP, TIGIT, NLRC5,
LAPTM5, CORO1A, RAC2, PSMB10, RUBCNL, CCR5, THEMIS2, ITGB2-AS1, ADGRG5, HCP5, NDST2, RNASET2, USF1, PTPRC, UNC93B1, DOK1, KLHL6, ITGAL, ST8SIA4, MAP4K2, ITGB2, TAGAP, PARVG, PIK3AP1, TOP3B,
PHF12, LYN, MIR3667HG, MYO1F, RPS6KA1, IL16, SP140, PTPN18, HLA-DOB, TRABD, ARAP1, HLA-F, PRR14, ABI3, NCF1, SAP25, MAP4K1, CSK, POLM, VPS16, TAPBP, ARHGAP15, ADPGK, PSMB9, NCF1C,
CD96, NRROS, SIRPG, GRAP, PIK3R5, PSMB8, TXK, CERKL, HLA-E, APBB1IP, COTL1, ATP2A3, CASP10, FLI1, IRF7, MYD88, PATL2, LINC01410, PTPN22, BATF, ZBP1, LAX1, BTN3A2, CD79B, CTC1,
PRKCD, FGD2, CYTH4, TTC13, NCKAP1L, GRAP2, APOBEC3G, LTB, DDX60L, HCLS1, ZNF276, CTSS, HLA-C, AIM2, HLA-DMB, ARHGEF1, GSDMD, LY86, PDE6G, TRIM22, IL10RA, PARP8, PSTPIP1, STK10
